Phenotype: Metaphyseal rarefaction
Species: Homo sapiens
Database: Human Phenotype Ontology gene annotations
Description: Reduction in density of metaphyseal bony tissue.
Identifier: HP:0004980
Synonyms: Rarefaction of the metaphyses
Parent terms: is a Abnormal metaphysis morphology

Genes with this phenotype in their diseases (1):
- LIFR (LIF receptor subunit alpha): Stüve-Wiedemann syndrome 1 (OMIM:601559, 6/6)
